HP_BONE_CYST
Homo sapiens, MSigDB 2026.2.Hs, Human Phenotype Ontology

Bone cyst. A fluid filled cavity that develops with a bone. [https://orcid.org/0000-0002-0736-9199]

Exact source: HP:0012062

Members (18):
- PTEN (phosphatase and tensin homolog)
- KRAS (KRas proto-oncogene, GTPase)
- NOTCH3 (notch receptor 3)
- NF1 (neurofibromin 1)
- VDR (vitamin D receptor)
- SH3BP2 (SH3 domain binding protein 2)
- HLA-DRB1 (major histocompatibility complex, class II, DR beta 1)
- ZBTB20 (zinc finger and BTB domain containing 20)
- BSCL2 (BSCL2 lipid droplet biogenesis associated, seipin)
- AGPAT2 (1-acylglycerol-3-phosphate O-acyltransferase 2)
- TREM2 (triggering receptor expressed on myeloid cells 2)
- BTNL2 (butyrophilin like 2)
- TYROBP (transmembrane immune signaling adaptor TYROBP)
- GNAS (GNAS complex locus)
- B2M (beta-2-microglobulin)
- FGFR1 (fibroblast growth factor receptor 1)
- PRG4 (proteoglycan 4)
- PDGFRB (platelet derived growth factor receptor beta)
